Organism: Bos taurus
Source: Gene Ontology annotations
Aspect: biological process
Evidence codes: IEA electronic annotation

Genes annotated directly: involved in, IEA (4):
HAND1, JAG1, NOTCH1, BMP7

Further genes annotated to more specific terms (22):
- LRP2 (LDL receptor related protein 2)
- SEMA3C (semaphorin 3C)
- TBX20 (T-box transcription factor 20)
- HES1 (hes family bHLH transcription factor 1)
- BMPR2 (bone morphogenetic protein receptor type 2)
- ID2 (inhibitor of DNA binding 2)
- SLIT3 (slit guidance ligand 3)
- BMP4 (bone morphogenetic protein 4)
- ZFPM2 (zinc finger protein, FOG family member 2)
- SMAD7 (SMAD family member 7)
- NOTCH2 (notch receptor 2)
- NRP2 (neuropilin 2)
- ENG (endoglin)
- CITED2 (Cbp/p300 interacting transactivator with Glu/Asp rich carboxy-terminal domain 2)
- HEYL (hes related family bHLH transcription factor with YRPW motif like)
- TBX2 (T-box transcription factor 2)
- ADAMTS19 (ADAM metallopeptidase with thrombospondin type 1 motif 19)
- GATA6 (GATA binding protein 6)
- GATA4 (GATA binding protein 4)
- ROBO2 (roundabout guidance receptor 2)
- PROX1 (prospero homeobox 1)
- NOG (noggin)

GO term: cardiac septum morphogenesis
The process in which the anatomical structure of a cardiac septum is generated and organized. A cardiac septum is a partition that separates parts of the heart.
Identifier: GO:0060411
Synonyms: heart septum morphogenesis
Parent terms: is a anatomical structure morphogenesis; part of cardiac chamber morphogenesis; part of cardiac septum development
Child terms with annotated genes: outflow tract septum morphogenesis (11); foramen ovale closure (1); ventricular septum morphogenesis (14); atrial septum morphogenesis (4)
